microRNA set: ureter maturation (GO:0035799)
Species: Mus musculus
Database: miEAA, GO Annotations indirect mature

microRNAs (17):
- mmu-miR-410-3p
- mmu-miR-760-3p
- mmu-miR-344d-3p
- mmu-miR-27b-3p
- mmu-miR-879-5p
- mmu-miR-1894-5p
- mmu-miR-703
- mmu-miR-128-3p
- mmu-miR-875-3p
- mmu-miR-129-5p
- mmu-miR-344e-3p
- mmu-miR-1962
- mmu-miR-27a-3p
- mmu-miR-485-5p
- mmu-miR-3470a
- mmu-miR-335-3p
- mmu-miR-344g-3p
